Respiratory Function Tests
Homo sapiens, DisGeNET, all sources

UMLS: C0035227
Class: Diagnostic Procedure

Score 0.1 to 0.3 (67):
- AGER (advanced glycosylation end-product specific receptor)
- ATP2B2 (ATPase plasma membrane Ca2+ transporting 2)
- CHRNA3 (cholinergic receptor nicotinic alpha 3 subunit)
- CHRNA5 (cholinergic receptor nicotinic alpha 5 subunit)
- MECOM (MDS1 and EVI1 complex locus)
- FHIT (fragile histidine triad diadenosine triphosphatase)
- HTR4 (5-hydroxytryptamine receptor 4)
- ITGA1 (integrin subunit alpha 1)
- LRP1 (LDL receptor related protein 1)
- MFAP2 (microfibril associated protein 2)
- MICB (MHC class I polypeptide-related sequence B)
- MMP15 (matrix metallopeptidase 15)
- MOG (myelin oligodendrocyte glycoprotein)
- ABCC1 (ATP binding cassette subfamily C member 1 (ABCC1 blood group))
- NDUFS4 (NADH:ubiquinone oxidoreductase subunit S4)
- NFYC (nuclear transcription factor Y subunit gamma)
- PFN2 (profilin 2)
- PRKCH (protein kinase C eta)
- MAPK10 (mitogen-activated protein kinase 10)
- PTCH1 (patched 1)
- PTPRD (protein tyrosine phosphatase receptor type D)
- RARB (retinoic acid receptor beta)
- SNRPF (small nuclear ribonucleoprotein polypeptide F)
- SNRPN (small nuclear ribonucleoprotein polypeptide N)
- TNS1 (tensin 1)
- ADAM19 (ADAM metallopeptidase domain 19)
- CDC123 (cell division cycle 123)
- CACNA1I (calcium voltage-gated channel subunit alpha1 I)
- ARHGEF17 (Rho guanine nucleotide exchange factor 17)
- FAM13A (family with sequence similarity 13 member A)
- CFDP1 (chromatin remodeling protein CFDP1)
- ASTN2 (astrotactin 2)
- DAAM2 (dishevelled associated activator of morphogenesis 2)
- DCDC2 (doublecortin domain containing 2)
- ASB1 (ankyrin repeat and SOCS box containing 1)
- PADI3 (peptidyl arginine deiminase 3)
- WWOX (WW domain containing oxidoreductase)
- ARHGEF38 (Rho guanine nucleotide exchange factor 38)
- INTS12 (integrator complex subunit 12)
- SLC39A10 (solute carrier family 39 member 10)
- ADGRG6 (adhesion G protein-coupled receptor G6)
- ZSCAN31 (zinc finger and SCAN domain containing 31)
- GSTCD (glutathione S-transferase C-terminal domain containing)
- THSD4 (thrombospondin type 1 domain containing 4)
- ZKSCAN3 (zinc finger with KRAB and SCAN domains 3)
- OR5V1 (olfactory receptor family 5 subfamily V member 1)
- PPP1R14C (protein phosphatase 1 regulatory inhibitor subunit 14C)
- OR12D3 (olfactory receptor family 12 subfamily D member 3)
- TLN2 (talin 2)
- LRMDA (leucine rich melanocyte differentiation associated)
- ARMC2 (armadillo repeat containing 2)
- SNX29 (sorting nexin 29)
- DNER (delta/notch like EGF repeat containing)
- CCDC38 (coiled-coil domain containing 38)
- HYKK (hydroxylysine kinase)
- DGKH (diacylglycerol kinase eta)
- SPATA13 (spermatogenesis associated 13)
- TTC41P (tetratricopeptide repeat domain 41, pseudogene)
- LINC01924 (long independently transcribed non-coding RNA 1924)
- EP400P1 (EP400 pseudogene 1)
- TMEM212 (transmembrane protein 212)
- LINC01538 (long independently transcribed non-coding RNA 1538)
- CASC15 (cancer susceptibility 15)
- ASTN2-AS1 (ASTN2 antisense RNA 1)
- LINC01807 (long independently transcribed non-coding RNA 1807)
- GSTCD-AS1 (GSTCD antisense RNA 1)
- LINC01755 (long independently transcribed non-coding RNA 1755)
